Organism: Xenopus tropicalis
Source: Gene Ontology annotations
Aspect: molecular function
Evidence codes: ISS sequence or structural similarity

Genes annotated directly (2):
- slc30a5 (solute carrier family 30 (zinc transporter), member 5): enables, ISS
- slc30a8 (solute carrier family 30 (zinc transporter), member 8): enables, ISS

GO term: zinc:proton antiporter activity
Enables the transfer of zinc from one side of a membrane to the other according to the reaction: H+(out) + Zn2+(in) = H+(in) + Zn2+(out).
Identifier: GO:0140826
Parent terms: is a zinc ion transmembrane transporter activity; is a metal cation:proton antiporter activity
